# AAAGUGA

Organism: Sus scrofa
Source: miEAA, miRBase Seed family mature

microRNAs (1):
- ssc-miR-9791-3p
